COPS8 (Homo sapiens): relations recorded in curated interaction databases

COPS8 interacts with ABRAXAS2 (IntAct) [PMID 19214193]; ADCYAP1 (BioGRID) [PMID 26186194, 33961781]; AMBRA1 (BioGRID) [PMID 25499913]; ANKRD39 (BioGRID) [PMID 33961781]; APPBP2 (IntAct/BioGRID) [PMID 28514442, 33961781]; ATP5F1A (BioGRID) [PMID 35831314]; BABAM1 (IntAct) [PMID 19214193]; BAP1 (BioGRID) [PMID 35446349]; BMX (IntAct/BioGRID) [PMID 28514442, 33961781]; BTBD1 (IntAct/BioGRID) [PMID 28514442, 33961781]; BTBD2 (IntAct/BioGRID) [PMID 28514442, 33961781]; CDC42 (HPRD) [PMID 15304341]; CENPA (BioGRID) [PMID 25727006]; CHM (IntAct) [PMID 19615732]; CLTCL1 (BioGRID) [PMID 33961781]; COP1 (BioGRID) [PMID 12466024, 19295130]; COPS2 (IntAct/DIP/BioGRID/HPRD) [PMID 9535219, 9707402, 11285227, 11337588, 11967155, 15304329 and 15 more]; COPS3 (BIND/IntAct/DIP/BioGRID/HPRD) [PMID 9535219, 9707402, 11285227, 11337588, 12615944, 16036220 and 19 more]; COPS4 (BIND/IntAct/DIP/BioGRID/HPRD) [PMID 9535219, 9707402, 11285227, 11337588, 12615944, 19214193 and 13 more]; COPS5 (IntAct/DIP/BioGRID/HPRD) [PMID 9535219, 9707402, 11285227, 11337588, 15304329, 18850735 and 15 more]; COPS6 (IntAct/DIP/BioGRID/HPRD) [PMID 9535219, 9707402, 11285227, 11337588, 19214193, 19295130 and 15 more]; COPS7A (IntAct/DIP/BioGRID/HPRD) [PMID 9535219, 9707402, 10903862, 11285227, 11337588, 17403899 and 13 more]; COPS7B (IntAct/DIP/BioGRID) [PMID 9707402, 20399188, 26344197, 27173435, 27833851, 28514442 and 2 more]; COPS9 (BioGRID) [PMID 26456823, 33961781]; CRBN (IntAct/DIP/BioGRID) [PMID 24292625, 27029275, 28514442].
COPS8 interacts with CRYBA4 (BioGRID) [PMID 33961781]; CTNNB1 (BioGRID) [PMID 19576224]; CUL1 (IntAct/BioGRID) [PMID 18173839, 21145461, 22959436, 29103612, 35831314]; CUL2 (IntAct/BioGRID) [PMID 21145461, 27173435, 28514442, 33961781, 35831314]; CUL3 (IntAct/DIP/BioGRID) [PMID 21145461, 26286618, 27029275, 33961781, 34878901, 35563538 and 1 more]; CUL4A (IntAct/DIP/BioGRID/HPRD) [PMID 11337588, 16964240, 17079684, 18606781, 19295130, 21145461 and 7 more]; CUL4B (IntAct/BioGRID) [PMID 21145461, 24981860, 26496610, 27173435, 28514442, 31973889 and 1 more]; CUL5 (IntAct/BioGRID/HPRD) [PMID 11337588, 21145461, 30587576, 31253590]; DCAF1 (IntAct/BioGRID) [PMID 17609381, 28514442, 33355139, 33961781, 35831314]; DCAF11 (IntAct/BioGRID) [PMID 27173435, 28514442, 33961781]; DCAF4 (IntAct/BioGRID) [PMID 28514442, 33961781]; DCAF4L2 (BioGRID) [PMID 27158335]; DCAF6 (BioGRID) [PMID 33961781]; DCUN1D1 (IntAct/BioGRID) [PMID 21145461, 30587576]; DDA1 (BioGRID) [PMID 19295130]; DDB1 (IntAct/DIP/BioGRID) [PMID 16964240, 19214193, 22767593, 27029275, 33961781, 35271311 and 1 more]; DDB2 (IntAct/BioGRID) [PMID 12732143, 16260596, 26186194, 26496610, 28514442, 33961781 and 1 more]; DDIT3 (BioGRID) [PMID 23213463]; DET1 (BioGRID) [PMID 33961781]; DISC1 (IntAct) [PMID 31413325]; DLD (IntAct/BioGRID) [PMID 29128334]; DOCK7 (BioGRID) [PMID 35831314]; DPF2 (BioGRID) [PMID 28533407]; DTL (IntAct/BioGRID) [PMID 28514442, 33961781]; DUSP13A (BioGRID) [PMID 27432908].
COPS8 interacts with DUSP13B (BioGRID) [PMID 27432908]; DYNLL1 (BioGRID) [PMID 35831314]; E2F4 (BioGRID) [PMID 35253629]; EIF3E (HPRD) [PMID 12220626]; ELOB (BioGRID) [PMID 31253590]; EPB41L2 (BioGRID) [PMID 35831314]; ERCC8 (BioGRID) [PMID 12732143, 16751180, 29531219, 34581821]; FBXO11 (BioGRID) [PMID 33961781]; FBXO17 (BioGRID) [PMID 33961781]; FBXO42 (BioGRID) [PMID 36129980]; FBXO6 (BioGRID) [PMID 22268729]; FBXO7 (BioGRID) [PMID 33961781]; FBXW4 (BioGRID) [PMID 23658844]; FEM1B (IntAct/BioGRID) [PMID 28514442, 33961781]; GAPDH (IntAct) [PMID 24421388]; GFER (IntAct/BioGRID/HPRD) [PMID 15304329]; GPS1 (IntAct/DIP/BioGRID/HPRD) [PMID 9535219, 9707402, 11285227, 11337588, 12324474, 15304329 and 13 more]; GRB2 (BioGRID) [PMID 35831314]; H2AP (BioGRID) [PMID 33961781]; HNF4A (BIND) [PMID 14988562]; HOGA1 (BioGRID) [PMID 33961781]; HSD17B10 (IntAct/BioGRID) [PMID 29128334]; HSP90AB1 (BioGRID) [PMID 35831314]; HSPA1L (BioGRID) [PMID 35831314]; HSPA5 (BioGRID) [PMID 35831314].
COPS8 interacts with HSPA6 (BioGRID) [PMID 35831314]; HUWE1 (IntAct) [PMID 19214193]; IRF5 (BioGRID) [PMID 29339435]; ITPK1 (HPRD) [PMID 12324474]; KLHDC3 (BioGRID) [PMID 33961781]; KLHL10 (BioGRID) [PMID 33961781]; KLHL13 (IntAct/BioGRID) [PMID 21145461, 33961781]; KLHL8 (BioGRID) [PMID 33961781]; LRR1 (IntAct/BioGRID) [PMID 19295130, 28514442, 33961781]; MAFB (BioGRID) [PMID 31822558]; MAP1LC3B (BioGRID) [PMID 31006538]; MAPRE1 (BioGRID) [PMID 17350042]; MAPT (IntAct) [PMID 35063084]; MYH9 (BioGRID) [PMID 35831314]; NCKIPSD (BioGRID) [PMID 35831314]; NEDD8 (IntAct/DIP/BioGRID) [PMID 21145461, 27029275]; NEURL4 (IntAct) [PMID 29426014]; NFKBIA (HPRD) [PMID 17318178]; NHERF2 (IntAct/BioGRID) [PMID 27173435]; PAAF1 (IntAct) [PMID 19214193]; PHIP (BioGRID) [PMID 29089422]; PINK1 (BioGRID) [PMID 22388932]; PLCG1 (BioGRID) [PMID 35831314]; PLEKHA4 (BioGRID) [PMID 31091453]; POLR2A (BioGRID) [PMID 35831314].
COPS8 interacts with PRPF31 (IntAct/BioGRID) [PMID 27173435]; PSMA7 (IntAct) [PMID 19214193]; PSMC1 (IntAct) [PMID 19214193]; PSMC2 (IntAct) [PMID 19214193]; PSMC3 (IntAct) [PMID 19214193]; PSMC4 (IntAct) [PMID 19214193]; PSMC5 (IntAct) [PMID 19214193]; PSMD1 (IntAct) [PMID 19214193]; PSMD10 (IntAct) [PMID 19214193]; PSMD11 (IntAct) [PMID 19214193]; PSMD12 (IntAct) [PMID 19214193]; PSMD14 (IntAct) [PMID 19214193]; PSMD2 (IntAct) [PMID 19214193]; PSMD3 (IntAct) [PMID 19214193]; PSMD5 (IntAct) [PMID 19214193]; PSMD6 (IntAct) [PMID 19214193]; PSMD7 (IntAct) [PMID 19214193]; RAC1 (HPRD) [PMID 15304341]; RAE1 (BioGRID) [PMID 19615732]; RBX1 (IntAct/DIP/BioGRID) [PMID 27029275, 30349055, 35831314]; RECQL4 (BioGRID) [PMID 29229926]; RHOBTB1 (BioGRID) [PMID 31871319]; RHOJ (HPRD) [PMID 15304341]; RHOQ (HPRD) [PMID 15304341]; RNF138 (IntAct/BioGRID) [PMID 28514442, 33961781].
COPS8 interacts with RNF20 (IntAct) [PMID 19214193]; SKP1 (BioGRID) [PMID 35831314]; SPOP (IntAct/DIP) [PMID 27029275]; SRRT (BioGRID) [PMID 22863883]; STK11 (IntAct/BioGRID) [PMID 32707033, 34591612]; SUOX (IntAct/BioGRID) [PMID 32296183]; TGOLN2 (BioGRID) [PMID 35696571]; TP53 (BioGRID/HPRD) [PMID 11285227, 35831314]; TRIM67 (BioGRID) [PMID 36215168]; UBB (BioGRID) [PMID 33961781]; UBE2M (BioGRID) [PMID 28581483]; USH1C (IntAct/BioGRID) [PMID 27173435]; USHBP1 (IntAct/BioGRID) [PMID 25416956]; USP9Y (IntAct) [PMID 19214193]; VIM (BioGRID) [PMID 22863883]; WDR77 (BioGRID) [PMID 22863883]; WDTC1 (BioGRID) [PMID 33961781]; ZDHHC5 (IntAct) [PMID 31402609]; ZRANB1 (BioGRID) [PMID 35944360].
COPS8 is affected by zinc(2+) (IntAct) [PMID 14681455].
COPS8 is in a complex with COPS2 (IntAct/CORUM) [PMID 9535219, 11285227, 12732143, 14681455]; COPS3 (IntAct/CORUM) [PMID 9535219, 11285227, 12732143, 14681455]; COPS4 (IntAct/CORUM) [PMID 9535219, 11285227, 12732143, 14681455]; COPS5 (IntAct/CORUM) [PMID 9535219, 11285227, 12732143, 14681455]; COPS6 (IntAct/CORUM) [PMID 9535219, 11285227, 12732143, 14681455]; COPS7A (IntAct/CORUM) [PMID 9535219, 11285227, 12732143, 14681455]; COPS7B (IntAct) [PMID 14681455]; CUL1 (CORUM) [PMID 11337588]; CUL2 (CORUM) [PMID 11337588]; CUL3 (CORUM) [PMID 11337588]; CUL4A (CORUM) [PMID 12732143]; DDB1 (CORUM) [PMID 12732143]; DDB2 (CORUM) [PMID 12732143]; ERCC8 (CORUM) [PMID 12732143]; GPS1 (IntAct/CORUM) [PMID 9535219, 11285227, 11337588, 12732143, 14681455]; POLR2A (CORUM) [PMID 12732143]; RBX1 (CORUM) [PMID 11337588, 12732143]; SKP1 (CORUM) [PMID 11337588]; SKP2 (CORUM) [PMID 11337588]; TP53 (CORUM) [PMID 11285227].